L3MBTL1 (Homo sapiens): relations recorded in MSigDB transcription factor motif sets

L3MBTL1 has its expression controlled by FOXF2; GCM1; SP1.